Organism: Mus musculus
Source: miEAA, miRTarBase mature

microRNAs (1):
- mmu-miR-149-5p

microRNA set: Dok1
